Organism: Pseudomonas aeruginosa PAO1
Source: Gene Ontology annotations
Aspect: molecular function
Evidence codes: EXP inferred from experiment

Genes annotated directly (1):
- wbpZ (glycosyltransferase WbpZ): enables, EXP PMID:23664878

GO term: rhamnose binding
Binding to the D- or L-enantiomer of rhamnose.
Identifier: GO:0033296
Parent terms: is a monosaccharide binding
